# leukocyte cell-cell adhesion

Organism: Homo sapiens
Source: Harmonizome dataset GO Biological Process Annotations 2023
Set type: biological process
Association: gene-biological process associations from curated gene annotations
Measurement: association by literature curation

The attachment of a leukocyte to another cell via adhesion molecules. (Gene Ontology, GO_0007159)

Genes (32):
APOA4, CCL5, CD177, CD209, CD40LG, CERCAM, CLEC4M, CLECL1, EZR, F11R, FERMT3, GFUS, ICAM1, ITGA4, ITGAL, ITGB1, ITGB2, JAM2, LRG1, MSN, NT5E, OLR1, PECAM1, ROCK1, SELE,
SELL, SELP, SEMA4D, SYK, TNIP1, UMOD, VCAM1

Link: http://amigo.geneontology.org/amigo/term/GO_0007159
